Gene set: ppara
Organism: Homo sapiens
Source: Harmonizome dataset GeneRIF Biological Term Annotations
Set type: biological term
Association: gene-biological term associations from literature-supported statements describing functions of genes
Measurement: association by literature curation
peroxisome proliferator-activated receptor alpha. Peroxisome proliferators include hypolipidemic drugs, herbicides, leukotriene antagonists, and plasticizers; this term arises because they induce an increase in the size and number of peroxisomes. Peroxisomes are subcellular organelles found in plants and animals that contain enzymes for respiration and for cholesterol and lipid metabolism. The action of peroxisome proliferators is thought to be mediated via specific receptors, called PPARs, which belong to the steroid hormone receptor superfamily. PPARs affect the expression of target genes involved in cell proliferation, cell differentiation and in immune and inflammation responses. Three closely related subtypes (alpha, beta/delta, and gamma) have been identified. This gene encodes the subtype PPAR-alpha, which is a nuclear transcription factor. Multiple alternatively spliced transcript variants have been described for this gene, although the full-length nature of only two has been determined. [provided by RefSeq, Jul 2008] (NCBI Entrez Gene Database, 5465)

Genes (20):
ACADM, ACE, ADIPOQ, APOE, EGLN1, EPAS1, ESR1, ICAM1, INS, LPA, MIR141, NR1I2, NR1I3, PPARA, PPARD, PPARG, PPARGC1A, PPARGC1B, RXRA, SERPINE1
